Disease: combined oxidative phosphorylation deficiency 59
Species: Rattus norvegicus
Database: Rat Genome Database disease ontology annotations
Description: A combined oxidative phosphorylation deficiency that has material basis in homozygous or compound heterozygous mutation in the MRPL39 gene on chromosome 21q21.3.
Identifier: DOID:0061400
Synonyms: COXPD59
Parent terms: is a autosomal recessive disease; is a combined oxidative phosphorylation deficiency
Evidence codes: ISO sequence orthology

Genes annotated directly (1):
- Mrpl39 (mitochondrial ribosomal protein L39): ISO from OMIM; ISO from ClinVar PMID:25741868
